# Platelet, spleen

Organism: Homo sapiens
Source: Human Reference Atlas ASCT+B tables
Organ: spleen
References: https://doi.org/10.1046/j.1537-2995.1985.25385219900.x; https://doi.org/10.1002/cyto.a.20133; https://doi.org/10.1186/s13059-019-1906-x

Gene markers (2):
- PF4+
- GP9+

Protein markers (2):
- CD41+
- CD42b+

Located in: Splenic Cord
